# decreased CD8-positive, naive alpha-beta T cell number

Organism: Mus musculus
Source: Mouse Genome Informatics, Mammalian Phenotype annotations of single-gene genotypes

reduction in the number of the naïve regulatory subset of T lymphocytes that are involved in MHC class I restricted interactions with a CD44-low CD62L+ phenotype

Genes whose perturbation gives this phenotype (52):
- Apbb1ip (amyloid beta precursor protein binding family B member 1 interacting protein): Apbb1ip<em1(IMPC)Ccpcz>/Apbb1ip<em1(IMPC)Ccpcz>
- Arhgap45 (Rho GTPase activating protein 45): Arhgap45<em1Ciphe>/Arhgap45<em1Ciphe> PMID:33719206
- Atm (ataxia telangiectasia mutated): Atm<m2Btlr>/Atm<m2Btlr>; Atm<m6Btlr>/Atm<m6Btlr>
- Bach2 (BTB and CNC homology, basic leucine zipper transcription factor 2): Bach2<tm1a(EUCOMM)Wtsi>/Bach2<tm1a(EUCOMM)Wtsi>; Bach2<tm1b(EUCOMM)Wtsi>/Bach2<tm1b(EUCOMM)Wtsi>
- Casp8 (caspase 8): Casp8<m1Btlr>/Casp8<m1Btlr>
- Cd3e (CD3 antigen, epsilon polypeptide): Cd3e<m2Btlr>/Cd3e<m2Btlr>
- Cd8b1 (CD8 subunit beta 1): Cd8b1<M1Btlr>/Cd8b1<M1Btlr>; Cd8b1<M1Btlr>/Cd8b1<+>; Cd8b1<m2Btlr>/Cd8b1<m2Btlr>
- Clock (clock circadian regulator): Clock<em1(IMPC)Ccpcz>/Clock<em1(IMPC)Ccpcz>
- Cog6 (component of oligomeric golgi complex 6): Cog6<tm1a(EUCOMM)Wtsi>/Cog6<tm1a(EUCOMM)Wtsi>
- Ctla4 (cytotoxic T-lymphocyte-associated protein 4): Ctla4<m1Btlr>/Ctla4<m1Btlr>
- Dcaf12 (DDB1 and CUL4 associated factor 12): Dcaf12<em1(IMPC)Ccpcz>/Dcaf12<em1(IMPC)Ccpcz>
- Dclre1c (DNA cross-link repair 1C): Dclre1c<M2Btlr>/Dclre1c<M2Btlr>; Dclre1c<m3Btlr>/Dclre1c<m3Btlr>
- Diaph1 (diaphanous related formin 1): Diaph1<m3Btlr>/Diaph1<m3Btlr>
- Dicer1 (dicer 1, ribonuclease type III): Dicer1<m1Btlr>/Dicer1<m1Btlr>
- Dock2 (dedicator of cyto-kinesis 2): Dock2<m11Btlr>/Dock2<m11Btlr>; Dock2<m15Btlr>/Dock2<m15Btlr>
- Dock8 (dedicator of cytokinesis 8): Dock8<m4Btlr>/Dock8<m4Btlr>
- Dph6 (diphthamine biosynthesis 6): Dph6<tm1a(KOMP)Wtsi>/Dph6<tm1a(KOMP)Wtsi>
- Gmds (GDP-mannose 4, 6-dehydratase): Gmds<tm1a(KOMP)Wtsi>/Gmds<tm1a(KOMP)Wtsi>
- Grk6 (G protein-coupled receptor kinase 6): Grk6<tm1.1Mca>/Grk6<tm1.1Mca> PMID:23443560
- Ikzf1 (IKAROS family zinc finger 1): Ikzf1<m1Btlr>/Ikzf1<m1Btlr>; Ikzf1<m2Btlr>/Ikzf1<m2Btlr>
- Il2rb (interleukin 2 receptor, beta chain): Il2rb<m1Btlr>/Il2rb<m1Btlr>
- Inpp5d (inositol polyphosphate-5-phosphatase D): Inpp5d<m5Btlr>/Inpp5d<m5Btlr>
- Itk (IL2 inducible T cell kinase): Itk<m2Btlr>/Itk<m2Btlr>
- Jak3 (Janus kinase 3): Jak3<m8Btlr>/Jak3<m8Btlr>
- Klk10 (kallikrein related-peptidase 10): Klk10<em1(IMPC)Ccpcz>/Klk10<em1(IMPC)Ccpcz>
- Lepr (leptin receptor): Lepr<m8Btlr>/Lepr<m8Btlr>
- Lig4 (ligase IV, DNA, ATP-dependent): Lig4<m1Btlr>/Lig4<m1Btlr>
- Lmbr1l (limb region 1 like): Lmbr1l<m1Btlr>/Lmbr1l<m1Btlr> PMID:31073040
- Nckap1l (NCK associated protein 1 like): Nckap1l<m1Btlr>/Nckap1l<m1Btlr>
- Nfkb1 (nuclear factor of kappa light polypeptide gene enhancer in B cells 1, p105): Nfkb1<m2Btlr>/Nfkb1<m2Btlr>
- Nwd2 (NACHT and WD repeat domain containing 2): Nwd2<em1(IMPC)Ccpcz>/Nwd2<em1(IMPC)Ccpcz>
- Plag1 (pleiomorphic adenoma gene 1): Plag1<em1(IMPC)Hmgu>/Plag1<em1(IMPC)Hmgu>
- Plcg2 (phospholipase C, gamma 2): Plcg2<m4Btlr>/Plcg2<m4Btlr>
- Pnp (purine-nucleoside phosphorylase): Pnp<m2Btlr>/Pnp<m2Btlr>
- Ppp3cb (protein phosphatase 3, catalytic subunit, beta isoform): Ppp3cb<M3Btlr>/Ppp3cb<M3Btlr>
- Prkdc (protein kinase, DNA activated, catalytic polypeptide): Prkdc<m6Btlr>/Prkdc<m6Btlr>; Prkdc<m12Btlr>/Prkdc<m12Btlr>; Prkdc<m18Btlr>/Prkdc<m18Btlr>; 1 more
- Ptpn6 (protein tyrosine phosphatase, non-receptor type 6): Ptpn6<m4Btlr>/Ptpn6<m4Btlr>; Ptpn6<M5Btlr>/Ptpn6<M5Btlr>
- Ptprc (protein tyrosine phosphatase receptor type C): Ptprc<M6Btlr>/Ptprc<M6Btlr>; Ptprc<m7Btlr>/Ptprc<m7Btlr>; Ptprc<m12Btlr>/Ptprc<m12Btlr>
- Rac2 (Rac family small GTPase 2): Rac2<M4Btlr>/Rac2<M4Btlr>; Rac2<M4Btlr>/Rac2<+>
- Rag1 (recombination activating 1): Rag1<m4Btlr>/Rag1<m4Btlr>
- Rasgrp1 (RAS guanyl releasing protein 1): Rasgrp1<m1Btlr>/Rasgrp1<m1Btlr>; Rasgrp1<m2Btlr>/Rasgrp1<m2Btlr>; Rasgrp1<m3Btlr>/Rasgrp1<m3Btlr>
- Rorc (RAR-related orphan receptor gamma): Rorc<m3Btlr>/Rorc<m3Btlr>
- Stat1 (signal transducer and activator of transcription 1): Stat1<m5Btlr>/Stat1<m5Btlr>
- Stk4 (serine/threonine kinase 4): Stk4<m2Btlr>/Stk4<m2Btlr>
- Tap2 (transporter 2, ATP-binding cassette, sub-family B (MDR/TAP)): Tap2<m3Btlr>/Tap2<m3Btlr>
- Themis (thymocyte selection associated): Themis<m3Btlr>/Themis<m3Btlr>; Themis<m5Btlr>/Themis<m5Btlr>
- Tnfrsf9 (tumor necrosis factor receptor superfamily, member 9): Tnfrsf9<m1Btlr>/Tnfrsf9<m1Btlr>
- Trp53bp1 (transformation related protein 53 binding protein 1): Trp53bp1<m2Btlr>/Trp53bp1<m2Btlr>
- Vav1 (vav guanine nucleotide exchange factor 1): Vav1<m1Btlr>/Vav1<m1Btlr>; Vav1<M4Btlr>/Vav1<M4Btlr>
- Xrcc5 (X-ray repair complementing 5): Xrcc5<m1Btlr>/Xrcc5<m1Btlr>
- Zap70 (zeta-chain (TCR) associated protein kinase): Zap70<m5Btlr>/Zap70<m5Btlr>; Zap70<m6Btlr>/Zap70<m6Btlr>; Zap70<m8Btlr>/Zap70<m8Btlr>
- Zc3h8 (zinc finger CCCH type containing 8): Zc3h8<em1(IMPC)Ccpcz>/Zc3h8<+>

Identifier: MP:0013435
Synonyms: reduced CD8-positive, naive alpha-beta T cell number
Parent terms: is a abnormal CD8-positive, naive alpha-beta T cell number
